Pathway: Citrate cycle
Species: Homo sapiens
Database: INOH, ConsensusPathDB

Genes (32):
ACAT1, ACAT2, ACLY, ACO1, ACO2, ASL, CS, DLD, DLST, ENO1, ENO2, ENO3, FAH, FH, IDH3A, IDH3B, IDH3G, MDH1, MDH2, OGDH, PC, PCK1, PCK2, PKLR, PKM,
SDHA, SDHB, SDHC, SDHD, SUCLA2, SUCLG1, SUCLG2
